# Alternative complement pathway

Organism: Homo sapiens
Source: Enrichr library BioPlanet 2019
Set type: genes taking part in a curated pathway
Resource: https://tripod.nih.gov/bioplanet/

Genes (11):
C8G, C7, C6, C9, CFD, C8A, CFB, C8B, CFP, C3, C5
